seed oilbody biogenesis
Arabidopsis thaliana, Gene Ontology annotations

A cellular process that results in the biosynthesis of constituent macromolecules, assembly, and arrangement of constituent parts of a seed oilbody. Seed oilbodies are simple organelles comprising a matrix of triglyceride surrounded by a phospholipid monolayer embedded and covered with unique proteins called oleosins. Seed oilbodies supply the energy requirements for the growth of the seedling after germination.

Identifier: GO:0010344
Synonyms: seed oil body organization
Parent terms: is a cellular component biogenesis; part of seed development
Aspect: biological process
Evidence codes: IBA biological aspect of ancestor; IDA direct assay; IGI genetic interaction; IMP mutant phenotype

Genes annotated directly (14):
- AT1G05510 (naphthalene 1,2-dioxygenase subunit alpha (DUF1264)): acts upstream of or within, IMP PMID:24406791
- AT2G24360 (Protein kinase superfamily protein): acts upstream of or within, IMP PMID:29348626
- AT3G01570 (Oleosin family protein): involved in, IBA
- AT5G16460 (Putative adipose-regulatory protein (Seipin)): involved in, IMP PMID:26362606
- CDKE;1 (cyclin-dependent kinase E;1): involved in, IMP PMID:36683527
- GPAT9 (glycerol-3-phosphate acyltransferase 9): involved in, IMP PMID:26586834
- LEC2 (AP2/B3-like transcriptional factor family protein): acts upstream of or within, IMP PMID:18287041
- MYB107 (myb domain protein 107): involved in, IDA PMID:39918953
- MYB9 (myb domain protein 9): involved in, IDA PMID:39918953
- NSI (nuclear shuttle interacting): acts upstream of or within negative effect, IMP PMID:32354877
- OLEO1 (oleosin 1): acts upstream of or within, IMP PMID:16877495; IGI with OLEO2 PMID:18485063
- OLEO2 (oleosin 2): acts upstream of or within, IMP PMID:16877495; IGI with OLEO1 PMID:18485063 | involved in, IBA
- OLEO4 (oleosin 4): acts upstream of or within, IGI with OLEO1 PMID:18485063 | involved in, IBA
- OMT1 (O-methyltransferase 1): acts upstream of or within negative effect, IMP PMID:32354877
